Organism: Homo sapiens
Source: Harmonizome dataset PFOCR Pathway Figure Associations 2023
Set type: pathway

Genes (29):
- MTF2 (metal response element binding transcription factor 2)
- PLEKHO1 (pleckstrin homology domain containing O1)
- VAV2 (vav guanine nucleotide exchange factor 2)
- IFI16 (interferon gamma inducible protein 16)
- TXNRD1 (thioredoxin reductase 1)
- CTBP2 (C-terminal binding protein 2)
- LAMC2 (laminin subunit gamma 2)
- HTATIP2 (HIV-1 Tat interactive protein 2)
- GRB7 (growth factor receptor bound protein 7)
- G6PD (glucose-6-phosphate dehydrogenase)
- NOL3 (nucleolar protein 3)
- NASP (nuclear autoantigenic sperm protein)
- MSX2 (msh homeobox 2)
- KLF4 (KLF transcription factor 4)
- ID1 (inhibitor of DNA binding 1)
- ARID2 (AT-rich interaction domain 2)
- ARID1A (AT-rich interaction domain 1A)
- LPAR2 (lysophosphatidic acid receptor 2)
- TPD52L1 (TPD52 like 1)
- STMN1 (stathmin 1)
- HMGN2 (high mobility group nucleosomal binding domain 2)
- IRF6 (interferon regulatory factor 6)
- PPARG (peroxisome proliferator activated receptor gamma)
- CCN5 (cellular communication network factor 5)
- E2F3 (E2F transcription factor 3)
- FLNB (filamin B)
- GLI2 (GLI family zinc finger 2)
- AMFR (autocrine motility factor receptor)
- SDC1 (syndecan 1)

Gene set: PMC2939609__F3
Molecular interactomes and sub-networks associated with tumor cell susceptibility to arsenic trioxide (Pathway Figure Optical Character Recognition, )
Study: PMC2939609
Link: https://pfocr.wikipathways.org/figures/PMC2939609__F3.html
